Organism: Homo sapiens
Source: MSigDB 2026.2.Hs, GO biological process

Members (19):
IFNB1, RIOK3, CAMP, IFIT1, IFIH1, CGAS, RIGI, MUL1, OAS1, OAS3, ZCCHC3, DHX9, ZC3HAV1, STING1, PQBP1, PDE12, GRIA1, MAVS, IRF3

Gene list: GOBP_CELLULAR_RESPONSE_TO_DSRNA
cellular response to dsRNA
Exact source: GO:0071359
